Organism: Homo sapiens
Source: DIANA-TarBase v9 (part 2 of 2)

Targets supported by HITS-CLIP, PAR-CLIP, sRNA-Seq, continued:
- KPNB1 (karyopherin subunit beta 1)
- LAMC1 (laminin subunit gamma 1)
- LAPTM4B (lysosomal protein transmembrane 4 beta)
- LARP1 (La ribonucleoprotein 1, translational regulator)
- LARP4 (La ribonucleoprotein 4)
- MAGED1 (MAGE family member D1)
- MAP4 (microtubule associated protein 4)
- MAPKAP1 (MAPK associated protein 1)
- MAPKAPK2 (MAPK activated protein kinase 2)
- MCM7 (minichromosome maintenance complex component 7)
- MDC1 (mediator of DNA damage checkpoint 1)
- MDN1 (midasin AAA ATPase 1)
- MEPCE (methylphosphate capping enzyme)
- MIEF1 (mitochondrial elongation factor 1)
- MMS19 (MMS19 cytosolic iron-sulfur assembly component)
- MYH9 (myosin heavy chain 9)
- NCKIPSD (NCK interacting protein with SH3 domain)
- NELFB (negative elongation factor complex member B)
- NFE2L1 (NFE2 like bZIP transcription factor 1)
- NIPSNAP1 (nipsnap homolog 1)
- NR2F6 (nuclear receptor subfamily 2 group F member 6)
- NUCKS1 (nuclear casein kinase and cyclin dependent kinase substrate 1)
- NUFIP2 (nuclear FMR1 interacting protein 2)
- NUP188 (nucleoporin 188)
- NUP210 (nucleoporin 210)
- PABPC4 (poly(A) binding protein cytoplasmic 4)
- PDS5A (PDS5 cohesin associated factor A)
- PELP1 (proline, glutamate and leucine rich protein 1)
- PHIP (PHIP subunit of CUL4-Ring ligase complex)
- PIN1 (peptidylprolyl cis/trans isomerase, NIMA-interacting 1)
- PKM (pyruvate kinase M1/2)
- PLXNB2 (plexin B2)
- PNN (pinin, desmosome associated protein)
- PPP1R8 (protein phosphatase 1 regulatory subunit 8)
- PPP2R2A (protein phosphatase 2 regulatory subunit Balpha)
- PRRC2A (proline rich coiled-coil 2A)
- PRRC2C (proline rich coiled-coil 2C)
- PSMD2 (proteasome 26S subunit ubiquitin receptor, non-ATPase 2)
- PTBP1 (polypyrimidine tract binding protein 1)
- PTPN1 (protein tyrosine phosphatase non-receptor type 1)
- PTTG1IP (PTTG1 interacting protein)
- PUM2 (pumilio RNA binding family member 2)
- QSER1 (glutamine and serine rich 1)
- RAP2A (RAP2A, member of RAS oncogene family)
- RB1CC1 (RB1 inducible coiled-coil 1)
- RBFOX2 (RNA binding fox-1 homolog 2)
- RBX1 (ring-box 1)
- RNF26 (ring finger protein 26)
- RRAGA (Ras related GTP binding A)
- RTN4 (reticulon 4)
- SALL2 (spalt like transcription factor 2)
- SCAF4 (SR-related CTD associated factor 4)
- SCAMP3 (secretory carrier membrane protein 3)
- SF1 (splicing factor 1)
- SF3B3 (splicing factor 3b subunit 3)
- SHISA5 (shisa family member 5)
- SLC1A5 (solute carrier family 1 member 5)
- SLC71A2 (solute carrier family 71 member 2)
- SMC3 (structural maintenance of chromosomes 3)
- SND1 (staphylococcal nuclease and tudor domain containing 1)
- SNRNP200 (small nuclear ribonucleoprotein U5 subunit 200)
- SNU13 (small nuclear ribonucleoprotein 13)
- SRM (spermidine synthase)
- SRRM2 (serine/arginine repetitive matrix 2)
- TBC1D9B (TBC1 domain family member 9B)
- TGOLN2 (trans-golgi network protein 2)
- TKT (transketolase)
- TLE4 (TLE family member 4, transcriptional corepressor)
- TLN1 (talin 1)
- TMEM219 (transmembrane protein 219)
- TP53BP2 (tumor protein p53 binding protein 2)
- TRIM33 (tripartite motif containing 33)
- TUBB (tubulin beta class I)
- UBE2T (ubiquitin conjugating enzyme E2 T)
- UBE4A (ubiquitination factor E4A)
- UBR5 (ubiquitin protein ligase E3 component n-recognin 5)
- UNC45A (unc-45 myosin chaperone A)
- VARS1 (valyl-tRNA synthetase 1)
- VCP (valosin containing protein)
- WNK1 (WNK lysine deficient protein kinase 1)
- XPNPEP1 (X-prolyl aminopeptidase 1)
- YIPF3 (Yip1 domain family member 3)
- YRDC (yrdC N6-threonylcarbamoyltransferase domain containing)
- ZFAND3 (zinc finger AN1-type containing 3)
- ZFP91 (ZFP91 zinc finger protein, atypical E3 ubiquitin ligase)
- ZFR (zinc finger RNA binding protein)

Targets supported by HITS-CLIP, RIP-Seq (30):
ADGRG1, AP2A1, ATG9A, CCND3, CEMIP2, CPA4, CUX1, DUSP5, FSTL4, GPRC5A, GRAMD2B, IRS2, KYNU, NARF, OGDH, PANK1, PEDS1, PODXL, POLR1C, RAB12, RNF41, SCHIP1, SEC14L1, SEMA3C, SESN3,
SLC2A1, SLC61A1, SLC6A6, TPRA1, ZDHHC12

Targets supported by HITS-CLIP, RIP-Seq, qCLASH (2):
FBXO3, EEF1G

Targets supported by HITS-CLIP, RIP-Seq, qCLASH, sRNA-Seq (2):
ATP6V0E1, COX5A

Targets supported by HITS-CLIP, RIP-Seq, sRNA-Seq (18):
NPEPPS BTBD3 RPLP0 RARS1 RAB1A EIF4EBP2 SLC20A1 SNX5 CBX5 MRPL44 IRF2BP2 AUP1 PRMT6 BLMH PDCD6IP PPIF GALNT1 RPN2

Targets supported by HITS-CLIP, RNA-Seq (29):
ASXL1, BIRC2, DNAJB6, FEM1C, H2BC26, HSPA4L, KBTBD4, KIF2A, LIN7C, MAFK, MOB4, NARS2, NFE2L2, NUSAP1, OSBPL9, PALLD, PLEKHA5, PRKAG1, PTEN, RAB3GAP1, RAP2B, SAV1, SP3, UTP15, VPS41,
ZFAND6, ZNF207, ZNF639, ZRANB1

Targets supported by HITS-CLIP, RNA-Seq, sRNA-Seq (43):
- CDCA4 (cell division cycle associated 4)
- ARPC2 (actin related protein 2/3 complex subunit 2)
- SRSF1 (serine and arginine rich splicing factor 1)
- HSDL2 (hydroxysteroid dehydrogenase like 2)
- ZBTB33 (zinc finger and BTB domain containing 33)
- WDR26 (WD repeat domain 26)
- EIF3J (eukaryotic translation initiation factor 3 subunit J)
- LAMP2 (lysosome associated membrane protein 2)
- KARS1 (lysyl-tRNA synthetase 1)
- DTL (denticleless E3 ubiquitin protein ligase adapter)
- RBM12 (RNA binding motif protein 12)
- TMED2 (transmembrane p24 trafficking protein 2)
- NR2F1 (nuclear receptor subfamily 2 group F member 1)
- SLC30A5 (solute carrier family 30 member 5)
- HNRNPUL1 (heterogeneous nuclear ribonucleoprotein U like 1)
- GNPNAT1 (glucosamine-phosphate N-acetyltransferase 1)
- EIF2S1 (eukaryotic translation initiation factor 2 subunit alpha)
- CNBP (CCHC-type zinc finger nucleic acid binding protein)
- AMFR (autocrine motility factor receptor)
- CTNNAL1 (catenin alpha like 1)
- COX8A (cytochrome c oxidase subunit 8A)
- FUBP1 (far upstream element binding protein 1)
- UBE2E1 (ubiquitin conjugating enzyme E2 E1)
- NUP155 (nucleoporin 155)
- XRCC6 (X-ray repair cross complementing 6)
- ATXN2L (ataxin 2 like)
- RO60 (Ro60, Y RNA binding protein)
- EIF4A2 (eukaryotic translation initiation factor 4A2)
- PPP4R3A (protein phosphatase 4 regulatory subunit 3A)
- ESD (esterase D)
- PSMB6 (proteasome 20S subunit beta 6)
- TM7SF3 (transmembrane 7 superfamily member 3)
- TRAP1 (TNF receptor associated protein 1)
- ATP5MC1 (ATP synthase membrane subunit c locus 1)
- SLC25A38 (solute carrier family 25 member 38)
- SMARCAD1 (SNF2 related chromatin remodeling ATPase with DExD box 1)
- UQCRC2 (ubiquinol-cytochrome c reductase core protein 2)
- DNM1L (dynamin 1L)
- MELK (maternal embryonic leucine zipper kinase)
- CD164 (CD164 molecule)
- COPS4 (COP9 signalosome subunit 4)
- GNL2 (G protein nucleolar 2)
- NUP88 (nucleoporin 88)

Targets supported by HITS-CLIP, qCLASH (19):
ABCF2, APPBP2, B4GALT5, BTRC, DECR1, FBXO21, HIPK2, HMGA2, HOOK1, INTS4, KMT2C, MYOF, PHLDA1, PLP2, RPS6KA3, SYNJ1, TBC1D9, TRAM2, UTP20

Targets supported by HITS-CLIP, qCLASH, sRNA-Seq (17):
GNS, IPO7, PABPC1, FLII, AP2S1, IREB2, SMARCA5, ERGIC3, NCAPD2, NSUN2, ALDH9A1, PSAT1, GNAS, RPL23, ABCD3, MTCH2, PRKDC

Targets supported by HITS-CLIP, sRNA-Seq (716):
SRSF10, DAP3, HSPD1, TUG1, ATP6V1A, POLR2L, PGK1, RAC1, CDT1, SUMF2, PMPCB, ARF4, RTCB, TRMT1, TPR, TMEM203, SNX2, SELENOT, ZDHHC16, CALM1, BRK1, RTCA, MRPS7, XPO6, CCNT1,
PRRC2B, VDAC1, AGTPBP1, PKMYT1, ENTREP3, ECI2, AKIRIN1, GRB2, KIF1C, LMNB1, RNF40, WDR5, CALR, TM9SF3, FAM171A1, SCAF8, CCAR2, EMC6, HNRNPA3, SNX6, CCDC117, TCP1, IP6K2, CEP55, PDCD11,
DCTN1, GGA2, TBP, YTHDC1, AP1G1, NAA38, SELENON, SEC24C, CHCHD2, ZNF644, POLR2D, PPAT, CCT4, CLSTN1, SAP18, EPHX1, PAK2, TRA2A, CNOT10, BUB3, ARL2, NSD1, NAP1L1, DICER1, PHF5A,
HNRNPA2B1, BRI3BP, ARV1, XPOT, TMEM33, SNRNP25, LARS1, ZNF629, DNAJC8, COLGALT1, FUBP3, SERINC1, DVL1, WAPL, NPTN, COPG2, HNRNPM, CSNK1D, ARL5B, NUP107, TARS2, FKBP4, RAB2A, LRRC40, EXOC8,
NUP160, HCFC1, NAP1L4, ESYT1, DDX54, RMND5A, FDFT1, BBX, COIL, VMA21, PHF23, MRPS18B, SLIT2, WDHD1, FASTKD4, MRPS12, ODC1, ACTR2, APLP2, CAPZA1, ELK1, TRAM1, MTHFD1, USP10, GMPR2,
NIPSNAP3A, RFWD3, ZMYND19, BRCA1, GTPBP1, MARCHF7, CNIH1, TMEM50A, GORASP2, ERG28, NUP85, TGS1, TASOR2, HEATR1, NUP98, SMARCA1, SEC23A, NAA50, PCNP, FAM32A, AP3D1, ANXA5, BAZ1B, DAZAP1, RANBP2,
ATAD1, FKBP10, KCTD20, SRPK1, TNPO3, PAICS, CCT3, PANK3, PTBP3, COPE, IST1, UBQLN1, MTIF2, IFT52, FBXW5, IARS1, GOT2, MRPL10, ATIC, HDAC1, UBE2A, CUTA, NDUFS5, SLC29A1, RDH11,
MFN2, HIBADH, PKN1, NDUFS1, CAB39, RSRC2, DHX29, CBX6, BAZ1A, FBXO28, DIAPH1, CDC20, CPSF1, QPRT, SMG5, PLRG1, GDE1, OGFOD1, CNOT3, CDC50A, YTHDF2, ATP6V1E1, APMAP, ARF6, DNAJA1,
PPP1R15B, SRSF2, ATP8B2, EIF2S3, UBE2K, IFRD2, MRPS18A, FANCI, CAND1, CEBPZ, LAPTM4A, NID1, PLCG1, DCP1A, NHERF1, STT3B, RNF10, HNRNPDL, SUPV3L1, PTPRF, COL6A1, KLHL9, PDZD8, PPIG, RPUSD1,
MYC, TDG, MICU1, NME3, PUM1, DIS3, VAMP2, EMC7, ATP5PO, ZMYM4, ABCF1, NELFCD, DLST, PPP1CC, AKIRIN2, MID1IP1, SINHCAF, SMIM13, TAF5L, ACAT1, RPS6KB1, FKBP1A, SLC39A10, STT3A, DHX33,
EIF6, COPS2, KIF4A, GDI2, ECHDC1, SCRN1, YWHAQ, CUL5, RBBP6, POLR2B, SDHC, PSMD7, AKR1A1, DBN1, SNX12, CSNK1A1, WAC, TSC22D3, DHX38, CTR9, SP1, ARFIP2, SOX4, UBXN4, NOP56,
DNAJC5, CSE1L, DCAF12, EGR1, TRAPPC8, SLAIN1, HNRNPR, CDC42SE1, USP7, DDIT4, CABIN1, TCERG1, USP5, PSMG1, DYNC1LI2, GRSF1, MCM4, FOXC1, HDAC2, TCOF1, NDFIP1, WDR6, TMEM109, GTF2F1, HNRNPA0,
HSPA1B, SMARCA4, DHCR24, DSG2, STRN4, NACC1, B3GAT3, DHCR7, CLTC, RITA1, CCDC167, TSR1, ZC3H13, TTC19, OGT, WASHC5, WTAP, UBAP2L, PFKM, NARS1, ZNF622, PREB, IGBP1, NUP133, ILF3,
XPO7, PDHX, CEP57, PPP6R1, CHMP4B, RAB10, RIOK3, PROSER1, DESI1, AP1B1, FLOT2, PGRMC2, FEN1, COPG1, ELP6, SDR39U1, CAP1, KIF5B, STRAP, STX16, HSDL1, HDLBP, PRDM4, PPWD1, DDX3X,
DHX9, UBL7, GLB1, MAGT1, WDR1, G3BP2, GOLT1B, NUP153, ARPP19, IMP3, DYNC1LI1, VKORC1L1, HSP90AB1, SNRNP40, PDIA6, CSDE1, FSTL1, TSPAN13, ARCN1, SEPTIN2, LMF2, DOLPP1, MRPL1, TMEM115, SET,
SMC2, PHACTR4, MLEC, ASS1, UPF3B, PSMD14, DDX24, TIMM22, PAIP2, ALCAM, MRPL24, KGD4, SRP68, SCAP, YWHAG, PSMB5, CDK5, SLC39A14, DENND11, YWHAZ, ADIPOR1, ORC3, KTN1, ST13, CNOT9,
ICMT, STC2, RNF181, USP14, FBXL19, FTSJ1, CCT2, POFUT1, GEMIN7, DNTTIP2, LRRC42, CHD3, DPM2, SNRPC, NFX1, FEM1B, TCEAL9, SAFB, BRIX1, RBM8A, HEXIM1, PSMB2, FBXO7, HMGCS1, SLC7A1,
OSBP, HSPA9, ZNF512B, RBM5, LRRC59, AASDHPPT, PPIL1, FAM199X, RAB5A, MRPS10, PRDX1, GPAA1, THOP1, NAT10, PNPLA2, NUP205, TMEM106C, SRSF11, TRAF7, TOPORS, FLOT1, XRCC1, PKN2, IFNGR2, UCP2,
SQLE, ANP32A, TRIM37, FUCA2, OXA1L, TMED7, TXLNA, ZC3H7A, BCAS2, MTF2, GMCL1, ROCK1, PCYOX1, CCT6A, UBFD1, FDPS, ETFA, TNKS2, PDIA4, SLC7A5, NFRKB, ATRAID, NUCB1, UROD, NOC3L,
MCMBP, GPATCH4, PTPN11, ZFAND5, CDC23, CIP2A, BLVRB, EPB41L2, SLK, ARHGDIA, OTUD5, PDCD4, MAPK1IP1L, SLC38A2, DYNC2I2, FXR2, SSRP1, DHX40, PRKCSH, OSTF1, ENO1, SAP130, INTS7, BCAP31, KIF14,
ZNF281, XPO1, NAA15, OGA, ENOPH1, PBRM1, TCEAL4, TTC3, LAMP1, HSPA4, MAT2A, EXOC2, SPEN, RHOB, LANCL1, STARD7, EIF5, RPL5, SUCLG1, EBPL, EIF4G3, GTF3C1, GMPS, SURF4, DESI2,
KEAP1, PRPF39, GTPBP4, PRPF40A, TAF15, POLR3A, TFDP1, HP1BP3, CENPU, FAM91A1, FKBP3, KHDC4, UPF1, FAM217B, SH3PXD2A, DDX56, RFK, ATP2A2, RAB11B, CNOT6, IPO5, RBBP7, TUBA1B, B4GALT3, RPS6,
URB2, CD81, ARF1, RPRD1A, TARBP1, PPP6R3, BZW2, GNB1, CDC27, LRRC58, SMC1A, IQGAP1, TRIP12, TUBA1A, INA, LBR, DNAJA3, HYOU1, SCOC, RPLP1, RPA1, ANKRD40, MARCHF6, C6orf120, GUSB,
CIZ1, SLC27A4, P3H4, TMEM259, SLC5A6, CCDC47, HMGXB4, EIF3L, DNMT1, GARS1, HSPA8, BMI1, CD151, MRPL13, MTPN, FNBP4, CCT5, CRKL, OXSR1, RHBDD3, CDC6, RNF113A, VDAC3, BTAF1, MCM3AP,
BFAR, CAD, SSR2, TRUB1, PPP1CB, YIPF5, UBA2, YME1L1, UBE2O, SRPRA, NRARP, TRIP6, REPIN1, PTOV1, USP24, GOLGA5, SESN2, RIF1, NDFIP2, XBP1, EIF4E, CIAO1, SAFB2, ERH, TUFM,
AIP, MAP3K7, PES1, ILRUN, PIM3, ASPM, USP19, MAPK3, AFDN, TOP2B, SBDS, ZCCHC3, EXOSC10, SMAD5, MTMR1, LUC7L3, RCC2, TAF13, MSANTD7, OS9, COPB1, ECPAS, MTDH, DUSP3, ZHX1,
ELOVL5, CERK, XPO5, ATP5F1A, UBE3C, MCL1, ATL2, ID2, MIS18A, NCLN, ID4, AFG3L2, MDH1, MYCBP2, TOMM70, NISCH, PPP1R10, UQCR10, TMEM248, LRATD2, PJA1, TMUB1, SIKE1, AP3S1, COPS7A,
DDB1, SPTAN1, MCM6, PFN2, CTDSP2, PSME3, SLC25A5, ATP6AP1, CMPK1, SF3B4, RPL13A, ANAPC7, HDAC3, SPCS2, SLC39A6, TMED9, NDC1, SDF2L1, CKAP5, COASY, PEF1, SLC33A2, TWF1, CTBP1, HNRNPC,
TMEM14A, ATP6V1C1, SRRT, SLC3A2, AFF4, PTPA, PGD, KPNA6, PAFAH1B1, TMEM126B, CASC3, GLYR1, SFXN1, CLPTM1, SAMD1, PI4KB

Targets supported by Luciferase Reporter Assay (5):
CDC14A, IKBKB, FGFR1, TRAF5, CHEK1

Targets supported by Luciferase Reporter Assay, PAR-CLIP (1):
CDKN1A

Targets supported by Luciferase Reporter Assay, RNA-Seq (1):
ATF6

Targets supported by PAR-CLIP (344):
FNTA, CXCL10, MYD88, NANOS1, RNGTT, SGTA, PTPN14, ELFN2, GTPBP2, ZNF513, R3HDM4, MAPK7, ENSG00000250644, PRMT3, PRAG1, SLFN5, LITAF, RMDN2, ZMYM6, ZBTB4, ASGR1, NFIC, LAT2, FAM20C, MDGA2,
CFAP45, CCDC106, THEM6, QKI, SOCS7, SLC12A7, ADAM15, METTL4, DNAJB4, RNMT, ZNF574, BTLA, LZIC, KIF3C, ZDHHC23, FOSL1, HROB, AMOTL1, GABARAPL1, HIST1H3B, YIPF4, BCL3, PLSCR4, SEMA4B, SLC71A3P,
JMJD1C, IGF2BP2, TIMM10B, SKP2, R3HCC1, GNAQ, ELL2, TERF2, KSR1, PIGB, TRIM25, GATAD1, VWA7, ENTPD2, SCAMP4, PABPN1, ZNF286A, PRTG, HDHD3, SMTN, BTN2A1, LTBP3, ADD1, TPRG1L, CYSTM1,
MARK2, FASTKD5, TNRC18, NUP214, PPP1R3C, WDR59, LRP5, NAA30, S100A4, WIZ, ABHD8, CMC4, GAS6, PCNX3, FAM234A, EIF1AD, TTC9, SLC11A2, N4BP1, TFE3, LNX2, SH2B1, PEX26, RNF111, GOLGA3,
LCK, KRT7, S100A16, RGS9, TBKBP1, LPCAT4, LY9, DCBLD1, RECK, SGSH, MOK, ZNF880, FBXL18, ODAD3, NAB2, SKIDA1, USP49, NFE2L3, KLC1, QSOX1, ESPL1, PIAS1, HOXA3, HMGCR, HLA-DRB1,
DOCK6, NKX2-1, PRMT2IP, PNLDC1, SLC35E1, AHNAK, CERCAM, ENSG00000260272, ARID3B, EXOC7, UBN1, NSD2, SYNPO, TTLL5, LARGE2, RGCC, MEST, NRIP1, SECISBP2, SCARB1, EGLN2, BRD4, MIA3, DLG5, CDKL5,
SFT2D2, TMEM79, BAHCC1, GPATCH2, ARFGAP2, ZNRF3, MEX3C, LRRC41, SLC52A2, NXN, MED12, BRI3, ZC3H7B, ZMIZ2, EPHA1, DDIT3, CREBRF, GTF2H1, ACBD5, TMEM198, LOXL2, ETV3, PPAN-P2RY11, MEGF8, PIM1,
DUSP14, ENSG00000270299, CRACD, ECE1, RC3H2, RFTN1, EVI5L, TGM2, LRRC8A, HIVEP3, GATB, SYNJ2BP, MED21, FBXL6, JAKMIP3, MLXIP, MAVS, CUEDC1, CPM, KLHL28, SOX13, DYRK1A, ANKFY1, CCND2, SACS,
FAM110A, FBRSL1, CORO7, KITLG, DBNDD1, MT1E, GSPT2, MUC5B, SBF1, TMEM11, ERCC4, SACK1A, CNKSR3, KDM6B, AARS2, PHLDA2, ORAI2, ADAMTS16, SLC45A4, SLC6A9, SP2, ASXL2, ARHGEF38, FAM135A, ELF4,
TNRC6A, MED24, HINFP, FOXJ3, H3C15, BLTP3A, ATXN7L2, MFAP3L, ZNF318, ENSG00000254692, PSEN1, DR1, FILIP1L, FHIP2B, FAM184A, TBC1D32, ABCF3, MRRF, AGFG2, POLR3H, AVPI1, KMT2E, MFSD12, WDR83OS, MTMR11,
PPP1R15A, TTLL10, TBC1D20, ZNF646, ZDHHC18, NOL6, NINJ1, RETREG2, SIN3B, ACOT6, TRIQK, MEOX2, SIL1, PTPN12, JUP, SMOX, NRM, RPS6KA1, REL, BLCAP, NLRC5, SEPTIN7, PLK3, MAP7D2, CENPO,
HAUS5, NR1I2, FANCG, PBX3, ARID5B, PLCXD2, FAM53B, GJC1, GLYCTK, EPHB4, PHLDB1, POLE4, STEAP3, SDC1, HP, LIMD1, SLC41A2, EHD4, PRKD2, SPINT1, TOM1L2, ACP2, LAMB3, TMEM41A, ABHD6,
PKP1, LGR4, FURIN, GABARAP, LRFN1, SGMS2, CHRNA10, VPS28, TRAPPC2L, PMP22, DOT1L, MYPOP, BCAT2, RAB5B, SMCR8, CBL, TPPP, SMAGP, DST, ANXA1, CD248, CCNK, PMEPA1, METTL1, BACC1,
TEX19, LCP1, GATA3, SLC16A3, POU2AF1, FZD8, ADAM9, DCAF7, ATF2, PNMA5, CNNM2, PIP4K2C, RPUSD3, PLPP3, IRF8, UBA6, PABIR1, SSH1, CCR3

Targets supported by PAR-CLIP, RIP-Seq (9):
- GADD45B (growth arrest and DNA damage inducible beta)
- CCN1 (cellular communication network factor 1)
- ANTXR1 (ANTXR cell adhesion molecule 1)
- SCAMP2 (secretory carrier membrane protein 2)
- TSKU (tsukushi, small leucine rich proteoglycan)
- CEP85 (centrosomal protein 85)
- CHST3 (carbohydrate sulfotransferase 3)
- SENP2 (SUMO specific peptidase 2)
- B4GALT1 (beta-1,4-galactosyltransferase 1)

Targets supported by PAR-CLIP, RIP-Seq, sRNA-Seq (2):
SNAPIN, ACTG1

Targets supported by PAR-CLIP, RNA-Seq (6):
ZC3HAV1 ERCC1 SEC24D VCF1 KIF18A SYS1

Targets supported by PAR-CLIP, RNA-Seq, sRNA-Seq (12):
CCNI, RBM39, KCTD5, KHSRP, RBM26, MAPKAPK3, TUBG1, ATP5MC2, PERP, ATP6V1F, BUB1, WDR43

Targets supported by PAR-CLIP, qCLASH (2):
PIAS3, TICRR

Targets supported by PAR-CLIP, qCLASH, sRNA-Seq (3):
CDK2, COXFA4, YWHAE

Targets supported by PAR-CLIP, sRNA-Seq (153):
WDR77, PLD3, PDCD2, RAB14, PPP2R5D, PRPF8, RPL19, GAR1, EAPP, HCCS, BRD2, MAPRE2, CTNNA1, APOBEC3C, ESYT2, SREBF2, HEY1, GBA2, FLAD1, TOE1, SCYL1, JPT1, BTBD2, GSR, IPO8,
SYPL1, CLTA, CPSF7, SLC39A7, ARMC1, LAMTOR1, SERBP1, ZW10, MMADHC, PCBP2, NUB1, CERS2, ALKBH7, MTHFD1L, MRI1, RAD23A, SCAF1, SIGMAR1, CALM3, SZRD1, RHBDD2, MANBAL, ILF2, MKI67, GEMIN4,
TPD52L2, TALDO1, TAGLN2, PAFAH1B2, NDUFS8, NSMF, NOL8, CRK, DRAP1, RPL14, OCRL, C11orf58, POLR1E, HSPBP1, TSR2, CSNK1E, RPS9, QARS1, DHX30, GAPDH, RPS16, DYNLT1, CPNE3, HSPH1, EIF1B,
MAML1, GNPDA1, POP5, NPM1, WASF1, CAAP1, SAR1A, LMAN1, POLR2A, GATAD2A, PRDX4, CAPNS1, HNRNPF, LTAP1, DAP, HMG20B, RNF167, MTA2, GTSE1, TMEM258, STIP1, TMEM129, GNB2, PGLS, TPX2,
SNRPA, SSR1, H2AZ2, AIMP2, BPNT2, POGK, CWF19L1, ZMPSTE24, CDC7, U2AF2, PPP6C, SPAG9, TSPAN3, UBQLN4, NRAS, BCL2L12, GRWD1, EEF2, TXNRD1, RPL37A, COPA, HINT1, VPS26A, PICALM, PSMD12,
CD276, DAXX, TRMT10C, PNISR, PJA2, KDM5C, MYBBP1A, RPL4, CAMK1, FNDC3A, UBTF, NMT1, LENG8, B4GAT1, NOP14, AZIN1, RTL8C, SRSF6, ATN1, TMED10, SNRPE, SLF2, PI4K2B, LRRC47, HMGB2,
RABL6, USP22, DDX5

Targets supported by RIP-Seq (68):
- SLC48A1 (solute carrier family 48 member 1)
- TOB1 (transducer of ERBB2, 1)
- STAMBPL1 (STAM binding protein like 1)
- EIF2B3 (eukaryotic translation initiation factor 2B subunit gamma)
- TFPI2 (tissue factor pathway inhibitor 2)
- C2orf42 (chromosome 2 open reading frame 42)
- GPAT3 (glycerol-3-phosphate acyltransferase 3)
- TNFAIP3 (TNF alpha induced protein 3)
- SLC16A6 (solute carrier family 16 member 6)
- PUDP (pseudouridine 5'-phosphatase)
- KCNN4 (potassium calcium-activated channel subfamily N member 4)
- MAP2K3 (mitogen-activated protein kinase kinase 3)
- CST3 (cystatin C)
- ZC3HAV1L (ZC3HAV1 like)
- VCL (vinculin)
- CREB3L2 (cAMP responsive element binding protein 3 like 2)
- ZNF217 (zinc finger protein 217)
- SMYD2 (SET and MYND domain containing 2)
- MRPL39 (mitochondrial ribosomal protein L39)
- PLK2 (polo like kinase 2)
- UBE2E2 (ubiquitin conjugating enzyme E2 E2)
- E2F7 (E2F transcription factor 7)
- PNRC1 (proline rich nuclear receptor coactivator 1)
- FTH1 (ferritin heavy chain 1)
- PCMT1 (protein-L-isoaspartate (D-aspartate) O-methyltransferase)
- WBP2 (WW domain binding protein 2)
- GRAMD1B (GRAM domain containing 1B)
- TES (testin LIM domain protein)
- RPS14 (ribosomal protein S14)
- IGFBP3 (insulin like growth factor binding protein 3)
- BEX3 (brain expressed X-linked 3)
- MYO10 (myosin X)
- IL11 (interleukin 11)
- FBLN1 (fibulin 1)
- RPL27A (ribosomal protein L27a)
- WNT5A (Wnt family member 5A)
- SLC7A11 (solute carrier family 7 member 11)
- IL10RB (interleukin 10 receptor subunit beta)
- NHLRC3 (NHL repeat containing 3)
- ANKRD46 (ankyrin repeat domain 46)
- ZNF138 (zinc finger protein 138)
- SLC25A33 (solute carrier family 25 member 33)
- ATP13A3 (ATPase 13A3)
- ATOX1 (antioxidant 1 copper chaperone)
- F3 (coagulation factor III, tissue factor)
- HNRNPUL2 (heterogeneous nuclear ribonucleoprotein U like 2)
- SPHK1 (sphingosine kinase 1)
- RMI2 (RecQ mediated genome instability 2)
- MAFG (MAF bZIP transcription factor G)
- PHF10 (PHD finger protein 10)
- FHL2 (four and a half LIM domains 2)
- GGA3 (golgi associated, gamma adaptin ear containing, ARF binding protein 3)
- SALL4 (spalt like transcription factor 4)
- CD99 (CD99 molecule (Xg blood group))
- FHIP2A (FHF complex subunit HOOK interacting protein 2A)
- FOXQ1 (forkhead box Q1)
- IDH2 (isocitrate dehydrogenase (NADP(+)) 2)
- FUCA1 (alpha-L-fucosidase 1)
- ERCC3 (ERCC excision repair 3, TFIIH core complex helicase subunit)
- MAP3K14 (mitogen-activated protein kinase kinase kinase 14)
- DNAJC9 (DnaJ heat shock protein family (Hsp40) member C9)
- LAMTOR2 (late endosomal/lysosomal adaptor, MAPK and MTOR activator 2)
- NDUFAF3 (NADH:ubiquinone oxidoreductase complex assembly factor 3)
- SNRPD3 (small nuclear ribonucleoprotein D3 polypeptide)
- DUSP1 (dual specificity phosphatase 1)
- PLAGL1 (PLAG1 like zinc finger 1)
- SPOUT1 (SPOUT domain containing methyltransferase 1)
- ATXN10 (ataxin 10)

Targets supported by RIP-Seq, qCLASH (1):
- RPL36A (ribosomal protein L36a)

Targets supported by RNA-Seq (230):
ABCE1, ADORA2B, ADPGK, AFTPH, AK6, AKIP1, AP1AR, ARMCX3, ARPC3, ATP5MC3, ATP5MK, BANF1, BCLAF1, BNIP3L, CALCOCO2, CASD1, CBX3, CCDC34, CCDC59, CCN2, CD55, CDH2, CDKN3, CENPA, CFDP1,
CHORDC1, CKAP2, CLDND1, CLK2, COA8, COPS9, CYB5D1, CYCS, DCTD, DDX17, DDX18, DFFA, DIMT1, DPM1, EED, EEF1E1, EIF2A, EIF3E, EIF3K, ELOC, ESRRA, EWSR1, EXOSC1, EXOSC8, EYA4,
FIP1L1, FTSJ3, GABPB1, GEMIN2, GEMIN5, GFM1, GFM2, GNB5, GNL3, GNPAT, GOLIM4, GOPC, GTF2A2, GTF3C3, GULP1, H2AC6, H3C4, H4C16, HADHA, HAUS4, HAUS6, HDDC2, IARS2, ITFG1, ITGA6,
ITGB1, KDELR3, KIAA1191, KIF20B, KIF2C, KRR1, KRT8, LAP3, LGALS1, LRIF1, LRR1, LYAR, MAD2L1, MBD4, MED22, MFAP1, MIER1, MIF, MIS12, MIS18BP1, MPHOSPH6, MRPL36, MRPL50, MRPL52, MRPS11,
MRPS16, MYG1, NDUFA8, NDUFA9, NDUFAB1, NDUFAF2, NFATC3, NHEJ1, NOL7, NONO, NOP2, NPM3, NTPCR, NUDT19, NUP37, OAT, OCIAD1, OSMR, OTUD6B, PAK1, PAK1IP1, PDAP1, PDCD10, PEA15, PELO,
PFDN4, PGM2, PGM3, PIAS4, PLOD2, PNO1, POGLUT2, POLDIP3, POLR2C, PPA1, PPID, PRKACB, PRMT1, PRPF3, PRPS2, PSMB1, PSMC1, PSMC2, PSMD1, PSMD10, PTRH2, PWP1, QNG1, RAB5C, RAD1,
RALA, RAP1B, RIOK1, RNF6, RPAIN, RPAP3, RPL12, RPL23A, RPL35A, RPL7, RPS15, RRAS2, RRP36, RSL1D1, RUFY1, RUMY1, SAP30, SCFD1, SEC61B, SELENOI, SENP3, SERP1, SKA2, SLC25A25, SLF1,
SLU7, SNRPB, SNX14, SPAG5, SPINK6, SRP9, SRSF4, SSR4, STARD3NL, SUMO1, SUPT4H1, SWI5, TAF4, TARS1, THAP5, TIMM17A, TIMM50, TMEM107, TMEM161B, TMEM18, TMEM181, TMEM223, TMEM267, TMEM42, TMEM50B,
TOR1AIP1, TPM4, TPP2, TPRKB, TRA2B, TRAPPC2, TRAPPC2B, TRIM28, TXNDC9, TYW3, U2AF1, U2SURP, UBE2D2, UBE2S, UCHL3, USO1, VPS29, WDR3, WIPI1, WLS, XRCC5, YIPF2, YTHDF3, ZBED5, ZBTB24,
ZBTB35, ZC3HC1, ZNF35, ZNF410, ZRANB2

Targets supported by qCLASH (34):
AATF, ATAD5, BTF3, CLPTM1L, COL27A1, COX10, CTH, DDX19A, DYSF, EDEM1, EIF2AK1, EIF3A, GOT1, HIC1, INTS5, MCM5, MT2A, NEDD4L, NIBAN2, NPLOC4, PAPPA, PITPNM1, PSMB4, RAB1B, REXO2,
RPL9, SHISA2, SRRM1, TAMM41, TMEM143, TPM3, TSLIG3A, TUFT1, VPS37B

microRNA: hsa-miR-503-5p
